Organism: Arabidopsis thaliana
Source: Gene Ontology annotations
Aspect: biological process
Evidence codes: IBA biological aspect of ancestor; IDA direct assay; IMP mutant phenotype

Genes annotated directly (2):
- DPE1 (disproportionating enzyme): involved in, IMP PMID:11359613; IMP PMID:19946617; IBA
- DPE2 (disproportionating enzyme 2): acts upstream of or within, IDA PMID:16980562 | involved in, IBA

GO term: maltose catabolic process
The chemical reactions and pathways resulting in the breakdown of the disaccharide maltose (4-O-alpha-D-glucopyranosyl-D-glucopyranose).
Identifier: GO:0000025
Synonyms: malt sugar catabolic process; malt sugar catabolism; maltose breakdown; maltose degradation
Parent terms: is a maltose metabolic process; is a disaccharide catabolic process
